Gene set: increased susceptibility to dopaminergic neuron neurotoxicity
Species: Mus musculus (genes given as human orthologs)
Database: Harmonizome dataset MPO Gene-Phenotype Associations
Description: greater than normal amount of dopaminergic neuronal cell death following exposure to a neurotoxic compound, such as MPTP-induced cell death occurring through interference in mitochondrial metabolism (Mammalian Phenotype Ontology, MP_0011451)
Link: http://www.informatics.jax.org/searches/Phat.cgi?id=MP:0011451
Set type: phenotype
Association: gene-phenotype associations from phenotyping studies of knockout mice
Measurement: association by various assays depending on phenotype

Genes (11):
- ADCYAP1 (adenylate cyclase activating polypeptide 1)
- CX3CL1 (C-X3-C motif chemokine ligand 1)
- CX3CR1 (C-X3-C motif chemokine receptor 1)
- DRD2 (dopamine receptor D2)
- GRN (granulin precursor)
- IL6 (interleukin 6)
- NTRK2 (neurotrophic receptor tyrosine kinase 2)
- PARK7 (Parkinsonism associated deglycase)
- SLC18A2 (solute carrier family 18 member A2)
- SLC22A3 (solute carrier family 22 member 3)
- UCP2 (uncoupling protein 2)
